Kinase: PRKD3 (protein kinase D3)
Organism: Homo sapiens
Source: KEA3, prePPI library
Content: binding partners predicted by PrePPI

Interacting proteins (510):
AAK1, ABI1, ABL1, ABL2, ACAP2, ACVR1, ACVR1C, ACVR2B, ADCK2, ADNP, ADORA2A, ADRB2, AGGF1, AGK, AKT1, AKT2, AKT3, ALK, ALS2, ANKIB1, ANKRD10, ANKRD49, APC, APP, ARAP2,
ASAP1, ATM, AURKA, BARD1, BCL6, BDKRB1, BMPR1A, BMPR1B, BMPR2, BMX, BRAF, BRCA1, BTK, BUB1B, CAD, CAMK1, CAMK1D, CAMK2D, CAMKK1, CAMKK2, CAMKV, CAND1, CASK, CASP3, CASP8AP2,
CCDC88A, CCNA2, CCNB1, CCND1, CCND2, CCND3, CCNE1, CCNF, CCNG1, CCNT1, CCNT2, CCNY, CCNYL1, CD44, CDC37, CDC42BPA, CDK1, CDK10, CDK13, CDK17, CDK2, CDK4, CDK5, CDK5R1, CDK5R2,
CDK6, CDK7, CDK8, CDK9, CDKL2, CDKL3, CDKL4, CDKN1B, CDKN2A, CDKN2C, CDKN3, CERK, CERKL, CHEK1, CHEK2, CHM, CHRM1, CHUK, CILK1, CIT, COPB1, CORO1C, CREB1, CSK, CSNK1A1,
CSNK1A1L, CSNK1D, CSNK1E, CSNK1G1, CSNK1G2, CSNK1G3, CSNK2A1, CSNK2A2, CSNK2A3, CTNNB1, CTR9, CUL1, CUL3, CXCR4, DAPK1, DAPK3, DCLK1, DCLK2, DCLK3, DDR2, DGKA, DGKB, DGKD, DGKE, DGKG,
DGKH, DGKI, DGKK, DGKQ, DGKZ, DIPK1A, DIPK2A, DIRAS3, DLAT, DST, DSTYK, DYNC2LI1, DYRK1A, DYRK2, DYRK3, EDN1, EDN2, EDNRA, EGFR, EIF2AK1, EIF2AK2, EIF2AK3, EIF2S1, ELAVL1, EP300,
EPHA5, EPHA6, ERBB2, ERBB3, ERN1, ERN2, EXOC1, F2R, FEM1B, FER, FGFR1, FLT1, FRS2, FYN, GABPB1, GIN1, GIT2, GNA13, GNAI2, GNAI3, GNAL, GNAQ, GNAS, GNB1, GRB10,
GRB2, GRK1, GRK2, GRK4, GRK5, GRK7, GRM1, GSK3A, GSK3B, HCRT, HDAC1, HDAC4, HDAC5, HIPK1, HIPK2, HIPK3, HIPK4, HMGB1, HSP90AA1, HSP90AB1, HSP90B1, HSPA4, HSPA5, IBTK, IGF1R,
IKBKB, IKBKE, IKBKG, IL2, ILK, INPPL1, INSR, IRAK1, IRAK3, IRS1, IRS2, ITK, JAK1, JAK2, KALRN, KIDINS220, KIT, KPNA2, KPNB1, KRAS, LARP4, LATS1, LATS2, LIMK1, LIMK2,
LMTK3, LRP1, LRRK2, LSM6, LYN, MADD, MAK, MALT1, MAP2K1, MAP2K3, MAP2K4, MAP2K5, MAP2K6, MAP2K7, MAP3K1, MAP3K10, MAP3K11, MAP3K12, MAP3K13, MAP3K14, MAP3K19, MAP3K2, MAP3K20, MAP3K21, MAP3K3,
MAP3K4, MAP3K5, MAP3K6, MAP3K7, MAP3K8, MAP4K1, MAP4K3, MAP4K4, MAP4K5, MAPK1, MAPK10, MAPK11, MAPK12, MAPK13, MAPK14, MAPK15, MAPK3, MAPK4, MAPK6, MAPK8, MAPK9, MAPKAPK2, MAPKAPK5, MARK1, MARK2,
MARK3, MARK4, MAST4, MASTL, MATK, MET, MINK1, MKNK1, MKNK2, MLKL, MRE11, MSN, MTF2, MTOR, MUSK, MYH3, MYLK, MYLK3, MYLK4, NBN, NCK2, NEK1, NEK10, NEK11, NEK2,
NEK3, NEK4, NEK5, NEK6, NEK7, NEK8, NEK9, NF2, NFKB1, NIM1K, NLK, NPM1, NPR1, NRBP1, NRBP2, NUAK1, NUAK2, NUDT3, OXSR1, PAFAH1B1, PAK1, PAK2, PAK4, PAN3, PARD3,
PARP1, PBK, PDCD10, PDGFRA, PDGFRB, PDIK1L, PDPK1, PDPK2P, PEAK1, PHKG1, PHKG2, PHLDB2, PIK3R4, PIM1, PIM3, PKIA, PKIB, PKIG, PKM, PKN1, PKN2, PKN3, PLCG1, PLEKHA8, PLEKHF2,
PLK1, PLK2, PLK3, PLK4, PLPP1, PLS3, PPP1R12A, PPP2CA, PRKAA1, PRKAB1, PRKACA, PRKACB, PRKACG, PRKAR1A, PRKAR1B, PRKAR2A, PRKAR2B, PRKCA, PRKCB, PRKCD, PRKCE, PRKCG, PRKCH, PRKCI, PRKCQ,
PRKCZ, PRKD1, PRKD2, PRKD3, PRKG1, PRKG2, PRKX, PRKY, PRP4K, PSEN1, PSKH1, PSKH2, PTEN, PTK2, PTK2B, PTK7, PTPN11, PTPN12, PTPN14, PTPRC, PTPRG, PXK, RAB28, RABGAP1, RACGAP1,
RAD23B, RAE1, RAF1, RB1, RBL1, RBL2, RC3H2, RET, RIOK3, RIPK1, RIPK2, RIPK3, ROCK1, ROCK2, RPS6KA1, RPS6KA2, RPS6KA3, RPS6KA4, RPS6KA5, RPS6KB1, RPS6KB2, RPS6KC1, RYK, SCYL1, SCYL2,
SCYL3, SFN, SGK1, SGK3, SHC1, SIK2, SIRT1, SKA2, SMAD3, SMAD4, SNRK, SNX6, SPHK2, SRC, SRPK1, SRPK2, STAT1, STAT3, STK11, STK17A, STK17B, STK24, STK25, STK26, STK3,
STK32B, STK32C, STK33, STK35, STK38, STK38L, STK4, STK40, STRADA, STRADB, SUMO1, SYK, TAB2, TAF1, TAOK1, TAOK2, TAOK3, TASOR2, TBCK, TBK1, TEC, TERF1, TESK1, TESK2, TGFBR1,
TGFBR2, TLK1, TLK2, TNIK, TP53, TRAF2, TRAF5, TRAF6, TRIB1, TRIB2, TRIB3, TRIM28, TRIO, TSSK1B, TSSK2, TSSK6, TTK, ULK1, ULK2, ULK4, VAMP2, VAV1, VAV2, VAV3, VCP,
VRK1, WNK2, YES1, YWHAB, YWHAE, YWHAG, YWHAH, YWHAQ, YWHAZ, ZEB2
